Organism: Homo sapiens
Source: Enrichr library GTEx Aging Signatures 2021
Set type: genes differentially expressed between older and younger samples
Resource: https://gtexportal.org/

Up-regulated or higher (250):
P2RY10, KLRG2, NT5DC4, ZG16B, LINC02204, GRID2, LINC02899, DLGAP1-AS5, TMEM18-DT, PCDHA5, DTHD1, WNT8A, CXCR2, RDXP3, GRPR, POTEE, LINC00964, USP9Y, KLRC1, KDM5D, APOBEC3H, PIP, BARX1, GIRGL, TAF5LP1,
LINC01960, TBC1D3JP, IFNA5, BMP3, LOC340268, RPL5P22, ZBP1, ST3GAL3-AS1, CYP1A2, SLC26A3, TMEM52B, EGOT, RPL23P8, MUC6, ZFY-AS1, GRM7, OR7E28P, KIR2DL1, NLGN4Y, SH2D1A, TRIML2, CD3D, SLC22A16, BPIFB2, LRRC26,
EGF, SSTR3, CD1C, LINC02585, SLC17A8, RPS4Y1, RPL23AP77, CFAP57, TUBB8P1, SYNDIG1L, SLC28A3, TYRP1, LINC02099, EIF3FP2, LINC00278, LINC01931, RPL24P7, HNRNPCL1, HBD, PRL, KCP, PCDHA12, SPINK6, ATE1OSP, RPS4XP1,
ZFY, KLK4, LINC02182, OR2A20P, ICOSLG, LY6D, CD3G, AFM, PHGR1, MORC1, PCDH10-DT, MRAP2, GZMA, LOC100129573, RPS14P1, MUC7, CCL5, DDX3Y, KIAA1210, IL1A, COXFA4L3, ATP6V0A4, APOH, CXCL9, RPL21P87,
TBC1D3D, LRRTM3, IGFL2-AS1, CXCL11, HSPD1P5, P2RX2, TTC24, TRPC3, ITLN1, RPS5P2, LINC01736, UTY, CXCL10, G6PC1, ANKRD1, C10orf105, CDH8, ATP5PDP2, JAKMIP1, XKR5, FASLG, CDHR2, UBASH3A, LMNTD1, SLC38A4,
GREB1L, HAVCR1, GABRG3, GABRR1, CD8B, NANOS3, LURAP1L-AS1, GZMH, SDCBPP3, TRPA1, KRT81, SAGE1, SIRPD, MMP7, CYP3A4, SLC6A12, PCDHA4, APOA2, GPR55, C11orf87, NPY, ADAMDEC1, ACP5, ZNF831, LGALS9C,
PRKY, LINC01506, KLRB1, TGFBR3L, KIR2DL4, TM4SF19, EIF1AY, CD28, ARLNC1, TBX5-AS1, FOXA1, SLAMF7, RNF182, TTTY14, MALT1-AS1, RPL36AP54, EN1, CSMD1, AFP, LOC653653, MT1JP, TECRL, KLRC2, CGA, THEMIS,
SCML4, LOC440895, CD3E, IL2RA, RPS25P3, KCNJ1, SEZ6L, ENPP7P10, GH1, KHDC1L, GPR50, BMP5, GLDN, CERS6-AS1, LOC101927392, PSG4, ACTN4P1, TESPA1, KLK3, NEURL3, ENPP7P11, CLDN9, CD80, CTAGE11P, HIKESHIP2,
LINC02207, CCNYL7, CCL13, CARTPT, PPFIA2, NUGGC, SOX9-AS1, LINC01951, JCHAIN, GBA3, LOC105369519, PTCHD4, CD52, CRISP3, SPTSSB, SH3GL2, MRTFA-AS1, GZMK, STYK1, CR2, LINC00592, CXCL8, FTH1P25, TRAT1, CABCOCO1,
RPL7AP28, TNFRSF9, LRRC3C, TTR, SPAG6, ELAVL4, TUBA3E, LOC105378231, HKDC1, CCL4L2, TMSB4Y, FAM238A, CCL24, LINC00917, SLC5A1, GDF15, LINC01291, KLK2, GOLGA8K, LPAR3, MSMB, LOC105369760, RTP5, IGF2-AS, TXLNGY

Down-regulated or lower (250):
ACP4, ACTG1P24, ADAMTS18, ADAMTS4, ADGRF4, AMH, ANKRD30B, ANKRD30BP1, APOC2, AQP2, ARHGEF9-IT1, B3GNTL1P1, B4GALNT2, CACNA2D1-AS1, CAP2P1, CASP14, CASP16P, CBLN2, CBR1-AS1, CCL17, CDX4, CERNA3, CHST13, CIDEA, CITED1,
CKMT1A, CLEC18B, CLEC18C, CPSF4L, CRIPTO, CRIPTO3, CRISP1, CRP, CYP11B2, CYP21A1P, DANT2, DCLK3, DMRT2, DRD5, ELSPBP1, ENO1-AS1, ETNPPL, FAM178B, FCER1A, FFAR1, FFAR3, FGG, FNDC7, FOXE1, FSIP2-AS2,
FTCD, GALR3, GATA3-AS1, GCSAML, GLRA1, GML, GOLGA2P2Y, GPR12, GPR45, GREM1, GRM3, GSTM1, GSTT3P, GTF2A1L, GVINP2, H2BC7, H4C11, HCG9, HERC2P5, HMGA2, HMGA2-AS1, HMX3, HOXD10, HSPA12A-AS1, HUS1B,
IFNW1, IGF2BP1, IL11, ITIH1, KCNS1, KIF25, KLHDC7A, LARP4B-DT, LCE1A, LCN8, LINC00028, LINC00222, LINC00244, LINC00511, LINC00602, LINC00656, LINC00707, LINC00839, LINC01013, LINC01456, LINC01474, LINC01505, LINC02054, LINC02368, LMX1B,
LNX1-AS1, LOC100129138, LOC100288073, LOC100420583, LOC100420803, LOC100421246, LOC100421468, LOC100421622, LOC100506790, LOC100507477, LOC100509620, LOC101927476, LOC101927787, LOC101927839, LOC101928389, LOC101929460, LOC101929718, LOC105374312, LOC347097, LOC645853, LOC728877, LRRC2, LY86-AS1, MKRN3, MS4A15,
MTND2P12, MTND5P14, MXRA5Y, MYB, MYO3A, NANOGP8, NETO1, NFIA-AS1, NGF, NKX2-1, NKX6-1, NMU, NR4A1AS, NUTM1, NUTM2E, NWD2, OCLN, ONECUT1, OR2C1, OR3A2, OR51E1, OR52B6, OR7E155P, OR7E29P, OXGR1,
P2RY4, PABPN1L, PCYT1B, PDE6B-AS1, PGA3, PI15, PITPNM2-AS1, PKNOX2, PLAC9P1, PNLIPRP2, PNMA3, POLR3DP1, PPBP, PRAME-AS, PRSS1, PRSS2, PSORS1C2, RAB3B, REG1B, REG3A, RERG-AS1, RHAG, RHOXF1, RN7SL239P, RN7SL477P,
RN7SL521P, RN7SL75P, RNF17, RNU6-26P, RNU6-476P, RNU6-485P, RNU6-702P, RNU6ATAC24P, RNVU1-6, RPL23AP21, RPL31P2, RPL31P28, RPL7AP9, RPS16P7, RPS18P14, RPS27AP6, RPS5P4, RPS7P3, RPSAP15, RPSAP53, RTP3, RUMY4, S100G, SCARNA21, SDR9C7,
SEMA6A-AS2, SEPTIN12, SIK1, SLC13A5, SLC30A10, SLC34A2, SLC38A8, SLC4A1, SLC7A10, SLC7A3, SMARCE1P5, SMG1P4, SNORA3B, SNORA55, SNORD14B, SNTG1, SOHLH2, SOWAHB, SP7, SPATA22, SPATA31J1, SPATC1L, SPDYE21, SPMIP5, SRGAP3-AS4,
SSTR5, SSTR5-AS1, SUPT20HL1, SYNPO2L, SYT8, TBX1, TBX4, TEDDM1, TMC1, TMEM239, TMEM246-AS1, TPO, TSPEAR, TUBB8B, UBE2H-DT, VSX1, WNT2, XIST, YTHDF1P1, ZNF488, ZNF534, ZNF603P, ZNF723, ZNF98, ZP1

Gene list: GTEx AdrenalGland 20-29 vs 30-39
